regulation of odontoblast differentiation
Danio rerio, Gene Ontology annotations

Any process that modulates the frequency, rate or extent of odontoblast differentiation.

Identifier: GO:1901329
Parent terms: is a regulation of epithelial cell differentiation
Regulates: regulates odontoblast differentiation
Aspect: biological process
Evidence codes: IMP mutant phenotype

Genes annotated directly (1):
- axin2 (axin 2 (conductin, axil)): acts upstream of or within, IMP PMID:40574420
